Set: level
Species: Homo sapiens
Database: Harmonizome dataset GeneRIF Biological Term Annotations
Set type: biological term
Association: gene-biological term associations from literature-supported statements describing functions of genes
Measurement: association by literature curation

Genes (2616):
AATF ABALON ABCA1 ABCB1 ABCB4 ABCC1 ABCC2 ABCC3 ABCC4 ABCC5 ABCC6 ABCE1 ABCG1 ABCG2 ABL1 ACACB ACAN ACAT1 ACAT2 ACE ACE2 ACHE ACKR1 ACKR3 ACO1
ACOX3 ACP5 ACSBG2 ACTA2 ACTB ACTG2 ACTN2 ACTN3 ACVR1 ACVRL1 ADA ADAD1 ADAM10 ADAM12 ADAM17 ADAM23 ADAM9 ADAMTS13 ADAMTS4 ADAMTS5 ADAR ADARB1 ADCY3 ADD1 ADGRB3
ADH1B ADH1C ADIPOQ ADIPOR1 ADIPOR2 ADM ADM2 ADORA2A ADORA2B ADRA1A ADRA2A ADRB1 ADRB2 ADRB3 ADRM1 AFF4 AFP AGER AGGF1 AGO2 AGPAT2 AGR2 AGRP AGT AGTR1
AHR AHSG AHSP AICDA AIF1 AIRE AKAP10 AKAP12 AKR1B10 AKR1C1 AKR1C2 AKR1C3 AKR1C4 AKT1 AKT2 ALAD ALAS2 ALB ALCAM ALDH1A1 ALDH1A2 ALDH1A3 ALDH2 ALDH3A1 ALDH5A1
ALDOA ALK ALMS1 ALOX12 ALOX15 ALOX5 ALPL AMACR AMBP AMBRA1 AMFR AMH AMPD1 AMPD3 AMPH AMY1A ANG ANGPT1 ANGPT2 ANGPTL2 ANGPTL4 ANGPTL6 ANKH ANKK1 ANKRD1
ANO7 ANOS1 ANTXR1 ANTXR2 ANXA2 ANXA4 ANXA5 AOC3 AOX1 APBB1 APBB2 APC APCS APEX1 APLN APOA1 APOA4 APOA5 APOB APOBEC2 APOBEC3G APOC1 APOC3 APOD APOE
APOH APOL1 APP APPL2 AQP1 AQP2 AQP4 AR ARAF AREG ARF6 ARG1 ARG2 ARHGAP15 ARHGAP26 ARHGAP5 ARHGEF2 ARHGEF5 ARHGEF7 ARL6IP5 ARMS2 ARNT ARPC2 ARRB1 ARRB2
ARSB ARSD ASAH1 ASCL1 ASH2L ASIC3 ASMT ASNS ASPH ASPM ATAD3A ATM ATP23 ATP2A1 ATP2B4 ATP2C1 ATP5F1B ATP5MK ATP6AP2 ATP6V0A2 ATP7A ATXN3 ATXN7 AURKA AURKAIP1
AURKB AVEN AVP AVPR2 AXIN1 AXIN2 AZF1 AZGP1 B2M B3GNT8 BACE1 BACH2 BAD BAG1 BAG3 BAG5 BAG6 BAIAP2L1 BAK1 BAX BBC3 BCL11A BCL11B BCL2 BCL2A1
BCL2L1 BCL2L10 BCL2L11 BCL2L12 BCL6 BCLAF1 BCO1 BCR BDH1 BDH2 BDKRB1 BDKRB2 BDNF BECN1 BGLAP BHLHE40 BHMT BHMT2 BID BIK BIN1 BIRC3 BIRC5 BLCAP BLK
BLTP1 BMI1 BMP15 BMP2 BMP3 BMP4 BMP7 BMPR2 BNIP3 BPI BPTF BRAF BRCA1 BRCA2 BRD4 BRD7 BRINP1 BRMS1 BRSK2 BSG BST2 BTRC BUB1B BUD23 C19orf33
C1GALT1C1 C1QBP C1QTNF1 C1QTNF3 C1S C2 C2CD2L C3 C3AR1 C4A C4BPA C5 C9 C9orf72 CA2 CA3 CA4 CA5AP1 CA9 CACNA1A CACNA1C CACNA1F CAD CADM1 CADM2
CADPS CADPS2 CALCA CALD1 CALM1 CALM3 CALR CAMK2G CAMKK2 CAMP CANX CAPG CAPN1 CAPN3 CASP1 CASP10 CASP12 CASP2 CASP3 CASP8 CASP9 CASR CAT CAV1 CBFB
CBS CBX5 CBX7 CCDC88A CCL11 CCL17 CCL18 CCL2 CCL20 CCL21 CCL22 CCL23 CCL24 CCL26 CCL3 CCL3L1 CCL4 CCL4L2 CCL5 CCL7 CCN1 CCN2 CCN3 CCN5 CCNA1
CCNA2 CCNB1 CCNB2 CCND1 CCND2 CCND3 CCNE1 CCNG2 CCNT1 CCR10 CCR3 CCR5 CCR6 CCR7 CCT3 CD14 CD163 CD1D CD2 CD209 CD24 CD247 CD27 CD274 CD276
CD28 CD302 CD33 CD34 CD36 CD38 CD3G CD4 CD40 CD40LG CD44 CD46 CD47 CD5 CD52 CD55 CD58 CD59 CD6 CD68 CD70 CD72 CD74 CD82 CD86
CD8A CDA CDC20 CDC25A CDC25B CDC25C CDC42 CDC42BPA CDC50CP CDC7 CDCP1 CDH1 CDH11 CDH13 CDH2 CDH5 CDK1 CDK2 CDK3 CDK4 CDK5 CDK5R1 CDK6 CDK7 CDK9
CDKAL1 CDKN1A CDKN1B CDKN1C CDKN2A CDKN2B CDX1 CDX2 CEACAM1 CEACAM3 CEACAM5 CEBPA CEBPB CENPA CENPB CENPH CES1 CES2 CETN2 CETP CFAP410 CFB CFH CFI CFL1
CFLAR CFTR CGA CGB3 CHAF1B CHEK1 CHEK2 CHGA CHI3L1 CHIA CHIT1 CHRM1 CHRM2 CHRNA2 CHRNA3 CHRNA4 CHRNA5 CHRNA9 CHRNB3 CHRNB4 CHUK CIC CIDEA CIITA CISH
CKAP2 CKBE CKM CKMT2 CKS1B CKS2 CLASP2 CLC CLDN1 CLDN10 CLDN18 CLDN2 CLDN4 CLDN7 CLIC1 CLINT1 CLLU1 CLMB CLN3 CLN5 CLOCK CLU CMA1 CMTM5 CNBP
CNGB3 CNN3 CNR1 CNR2 CNTF CNTNAP2 COIL COL18A1 COL1A1 COL1A2 COL22A1 COL2A1 COL3A1 COL4A3 COL4A5 COL7A1 COMP COMT COP1 COPA COPS4 COPS5 CORIN COTL1 CP
CPB2 CPLX1 CPLX2 CPT1A CPT1C CR1 CR2 CREB1 CREBBP CREM CRH CRHR1 CRISP2 CRP CRTAM CRTC1 CRTC3 CRY2 CRYAB CSF1 CSF2 CSF3 CSK CSN2 CSNK1A1
CSNK2A1 CSNK2A2 CSNK2B CST3 CST6 CSTA CSTB CTBP1 CTBP2 CTCFL CTH CTLA4 CTNNA1 CTNNB1 CTNNBIP1 CTNND1 CTNND2 CTSB CTSD CTSL CTSS CUL3 CUL4A CUX1 CX3CL1
CX3CR1 CXCL1 CXCL10 CXCL12 CXCL13 CXCL16 CXCL5 CXCL6 CXCL8 CXCL9 CXCR1 CXCR3 CXCR4 CYB561 CYBA CYBB CYCS CYP11A1 CYP11B2 CYP19A1 CYP1A1 CYP1B1 CYP21A2 CYP24A1 CYP26B1
CYP27A1 CYP27B1 CYP2A6 CYP2C19 CYP2C9 CYP2E1 CYP2J2 CYP3A4 CYP3A5 CYP3A7 CYP4F2 CYSLTR1 CYSLTR2 CYTOR DAB1 DACH1 DAO DAOA DAPK1 DAXX DBH DCK DCLRE1C DCN DDAH2
DDB1 DDC DDIT3 DDR2 DEF6 DEFA1 DEFA3 DEFA4 DEFB1 DEFB103B DEFB104A DEFB4A DEFT1P DEK DENND5A DEPP1 DERL1 DEXI DFFA DFFB DGAT2 DGCR8 DGUOK DHCR24 DHFR
DHRS2 DIABLO DIO2 DIO3 DIRAS3 DISC1 DKK1 DKK3 DLG1 DLG4 DLK1 DLL1 DLL4 DLX3 DLX4 DMD DMPK DNAJC13 DNAJC5B DNAJC6 DND1 DNMT1 DNMT3A DNMT3B DNMT3L
DOT1L DPP4 DPYD DRD2 DRD3 DRD4 DRD5 DRG2 DSC2 DSC3 DSG1 DSG3 DTNA DTNBP1 DUSP1 DUSP19 DUT DUX4 DUX4L1 DYNC1I1 DYNLL1 DYRK1A E2F1 E2F3 E2F4
E2F6 EAPP EBAG9 ECT2 EDA EDIL3 EDN1 EDNRA EDNRB EEF1A1 EEF1A2 EEF2 EFEMP1 EFEMP2 EGF EGFL7 EGFR EGLN1 EGLN2 EGR1 EIF2AK2 EIF2B1 EIF2B2 EIF2B5 EIF2S1
EIF4B EIF4E EIF4EBP1 EIF5A ELAC2 ELANE ELAVL1 ELAVL2 ELAVL4 ELF4 ELK1 ELK4 ELN ELOB EMSY EN1 ENG ENO1 ENO2 ENPP2 EOMES EP300 EPAS1 EPB41L2 EPHA1
EPHA10 EPHA2 EPHB2 EPHX1 EPO EPOR ERBB2 ERBB4 ERCC1 ERCC2 ERCC3 ERCC4 ERG ERN1 ERP29 ERVFRD-1 ERVV-1 ESM1 ESR1 ESR2 ESRRA ETS1 ETS2 EXT1 EXT2
EZH2 EZR F11 F11R F12 F13A1 F2 F2R F3 F5 F7 F8 F9 FAAH FABP1 FABP2 FABP4 FABP5 FADS1 FADS2 FAM3A FANCA FANCC FANCG FAS
FASLG FASN FBLN1 FBXL2 FBXW7 FCER1A FCER2 FCGR1A FCGR2A FCGR2B FCGR3A FCN1 FCN2 FCRL1 FDFT1 FECH FER FFAR1 FGA FGB FGF1 FGF2 FGF21 FGF23 FGFR1
FGFR2 FGFR3 FGFR4 FGG FH FHIT FHL2 FHOD1 FIS1 FKBP15 FKBP4 FKBP5 FLG FLOT1 FLT1 FLT3 FLT4 FMO3 FMO4 FMR1 FN1 FN3K FNDC5 FNTB FOLR1
FOS FOSL1 FOXA2 FOXD1 FOXF2 FOXG1 FOXM1 FOXO1 FOXO3 FOXO4 FOXP1 FOXP3 FOXQ1 FPGS FPR2 FRY FSCN1 FSCN2 FSHB FSHR FST FSTL3 FTH1 FTL FTO
FUCA1 FURIN FXN FXYD5 FYN G3BP1 G6PC2 GAB1 GABARAP GABARAPL2 GABPA GABRA1 GABRA2 GABRG1 GABRG2 GABRR2 GAD1 GAD2 GADD45A GADD45B GAGE7 GAL GALR2 GALT GAN
GAS6 GAST GATA1 GATA3 GATA4 GBP1 GC GCG GCH1 GCKR GCLC GCM1 GCNT1 GDF15 GDF3 GDF5 GDF9 GDNF GFAP GFER GFI1 GGH GGT1 GGT2P GH1
GHR GHRL GIPC1 GIPR GIT2 GJA1 GJB1 GJB2 GKN1 GLA GLI1 GLI2 GLI3 GLO1 GLRX GLT8D1 GNAQ GNAS GNB3 GNE GNG2 GNL3 GNRH1 GNRH2 GOLM1
GP1BA GP6 GPAA1 GPC3 GPER1 GPLD1 GPM6A GPR87 GPS1 GPT GPX1 GPX3 GPX4 GREM1 GRHL2 GRIA2 GRIA3 GRIK3 GRIN1 GRIN2A GRK2 GRM1 GRM2 GRM5 GRN
GRP GSDMA GSK3B GSN GSPT1 GSTA1 GSTM1 GSTO2 GSTP1 GSTT1 GTF2A1L GTF2B GTF2IRD1 GUCY2D GYS1 GZF1 GZMB H19 H2AX H2BC21 H3-4 H4C16 HAL HAMP HAS2
HAS3 HAVCR1 HAVCR2 HBA1 HBA2 HBB HBE1 HBEGF HBG1 HBS1L HCAR2 HCRT HDAC1 HDAC2 HDAC3 HDAC4 HDAC5 HDAC6 HDGF HELB HERC2 HERC5 HERPUD1 HES1 HEXIM1
HEXIM2 HFE HGF HIC1 HIF1A HINT1 HIPK2 HJURP HJV HK2 HLA-A HLA-B HLA-C HLA-DQA1 HLA-DRB1 HLA-E HLA-G HLTF HMBS HMCN1 HMGA2 HMGB1 HMGCR HMMR HMOX1
HNF1A HNF1B HNF4A HNF4G HNMT HNRNPA1P10 HNRNPC HNRNPD HNRNPDL HNRNPH1 HNRNPK HOPX HOTAIR HOXA10 HOXA9 HOXB13 HOXC4 HOXD4 HP HPGD HPGDS HPSE HRAS HRH4 HSD11B1
HSD11B2 HSD17B1 HSD17B10 HSD17B2 HSD3B1 HSF1 HSP90AA1 HSPA1A HSPA1B HSPA4 HSPA5 HSPA8 HSPA9 HSPB1 HSPB2 HSPB6 HSPB8 HSPD1 HSPG2 HTR1A HTR1B HTR2A HTR2C HTR3A HTRA1
HTRA2 HTRA4 HTT IAPP ICAM1 ICOS ID1 ID2 ID3 IDE IDH1 IDH2 IDS IDUA IER3IP1 IFITM1 IFNA1 IFNA2 IFNAR1 IFNAR2 IFNB1 IFNG IFNGR1 IFNL1 IFNL3
IFRD1 IFT54 IGF1 IGF1R IGF2 IGF2R IGFBP1 IGFBP2 IGFBP3 IGHE IKBKB IKZF2 IKZF3 IL10 IL10RA IL11 IL12A IL12B IL12RB1 IL13 IL13RA1 IL13RA2 IL15 IL16 IL17A
IL17RB IL17RD IL18 IL19 IL1A IL1B IL1R1 IL1R2 IL1RN IL2 IL20 IL21 IL22 IL23A IL23R IL24 IL27 IL2RA IL2RB IL31 IL32 IL33 IL33R IL36A IL37
IL4 IL4R IL5 IL5RA IL6 IL6R IL6ST IL7 IL7R IL9 ING1 ING4 INHA INHBA INHBB INHBC INHBE INPP5D INS INSIG2 INSL4 INSR IQGAP1 IRAK1 IREB2
IRF1 IRF2BP2 IRF3 IRF4 IRF7 IRS1 ISCU ISG15 ISG20L2 IST1 ITCH ITGA1 ITGA2 ITGA3 ITGA4 ITGA5 ITGA6 ITGAM ITGAV ITGB1 ITGB2 ITGB3 ITGB4 ITGB5 ITIH3
ITLN1 ITPA ITPKC ITPR1 ITPR3 IVL JAG1 JAK1 JAK2 JAK3 JTB JUN JUNB KAT2B KAT6A KCNA2 KCNA3 KCNB1 KCNC2 KCND2 KCNH2 KCNH6 KCNH7 KCNIP3 KCNIP4
KCNJ5 KCNMB1 KCNN4 KCNQ1 KCNS3 KDM1A KDR KHDRBS1 KIF11 KIF2A KIF2C KIF6 KIFC2 KIR2DL3 KIR2DL4 KIR2DS5 KIR3DL2 KIR3DS1 KISS1 KIT KITLG KL KLF1 KLF2 KLF4
KLF6 KLF8 KLF9 KLK1 KLK13 KLK15 KLK2 KLK3 KLK6 KLK8 KLRC1 KLRC4 KLRD1 KLRG1 KLRK1 KMT2A KNG1 KNL1 KPNA3 KRAS KREMEN1 KRT18 KRT19 KRT20 KRT8
LALBA LAMA5 LAMC2 LAMP2 LAPTM4B LAPTM5 LASP1 LATS1 LATS2 LBP LCAT LCK LCN2 LCP1 LCT LDB3 LDHA LDHB LDLR LEP LEPQTL1 LEPR LETM1 LETMD1 LGALS1
LGALS13 LGALS3 LGALS3BP LGALS7B LGALS9 LGMN LGR5 LHB LHCGR LHX3 LHX4 LIF LIG4 LILRA6 LILRB1 LILRB2 LIMK1 LIMK2 LIN28A LIPC LIPG LMNA LMNB1 LMO2 LNPEP
LNX1 LNX2 LOX LOXL2 LPA LPAR1 LPAR2 LPAR3 LPL LRG1 LRP1 LRP5 LRP6 LRRFIP1 LRRK2 LTA LTB LTB4R LTBP2 LY96 MACC1 MACROD1 MAD2L1 MAF MAFA
MAFB MAGEA1 MAGEA3 MAGED1 MAGT1 MALT1 MAML2 MAOA MAOB MAP1LC3A MAP2K1 MAP2K2 MAP2K3 MAP2K6 MAP2K7 MAP3K1 MAP3K5 MAP3K7 MAPK1 MAPK14 MAPK3 MAPK8 MAPKAPK2 MAPT MARCKSP1
MASP1 MAST4 MATR3 MAVS MBD2 MBL2 MBNL1 MC4R MCAM MCHR1 MCL1 MCM7 MCOLN1 MCPH1 MCRS1 MDK MDM2 MDM4 MECP2 MED24 MEF2A MEFV MEST MET MFGE8
MGAM MGAT5 MGMT MGP MIA MICA MIF MIG7 MIR1-1 MIR101-1 MIR101-2 MIR106B MIR10A MIR10B MIR1234 MIR124-3 MIR125A MIR125B1 MIR126 MIR128-1 MIR1291 MIR130A MIR133A1 MIR133B MIR135B
MIR137 MIR139 MIR141 MIR143 MIR145 MIR146A MIR146B MIR148A MIR150 MIR152 MIR155 MIR15B MIR16-1 MIR17 MIR181A2 MIR181B1 MIR181B2 MIR181C MIR183 MIR185 MIR18A MIR192 MIR194-1 MIR195 MIR196A1
MIR196B MIR199A1 MIR199A2 MIR200A MIR200B MIR200C MIR203A MIR206 MIR208A MIR20A MIR21 MIR210 MIR214 MIR215 MIR22 MIR221 MIR222 MIR223 MIR26A1 MIR27B MIR2909 MIR29A MIR30C1 MIR30C2 MIR335
MIR34A MIR371A MIR373 MIR375 MIR378A MIR382 MIR449B MIR497 MIR499A MIR503 MIR513A1 MIR513A2 MIR5739 MIR574 MIR613 MIR622 MIR663B MIR708 MIR9-1 MIR92A1 MIR93 MIRLET7A1 MKI67 MLH1 MLN
MME MMP1 MMP10 MMP12 MMP13 MMP14 MMP2 MMP3 MMP7 MMP8 MMP9 MOGAT3 MOS MPDZ MPG MPL MPLKIP MPO MRE11 MRPL12 MRPS18B MS4A1 MS4A2 MSH2 MSH6
MSI1 MSI2 MSLN MSMB MSN MSR1 MSTN MSX2 MT-ATP6 MT-CO3 MT-ND1 MT-TL1 MT2A MT3 MTA1 MTA2 MTA3 MTDH MTHFR MTM1 MTNR1B MTOR MTR MTRR MTTP
MUC1 MUC16 MUC2 MUC4 MUC5AC MUC5B MUC7 MVK MX1 MX2 MXD3 MYB MYBPC2 MYBPC3 MYC MYCN MYG1 MYH14 MYH15 MYH7B MYLK MYOC MYOD1 MZF1 NAA10
NAA15 NAAA NAIP NAMPT NANOG NAT1 NAT2 NCAM1 NCF2 NCOA3 NCOR1 NCR1 NCR2 NCR3 NDFIP2 NDRG1 NDRG2 NDRG4 NEDD4 NEDD4L NEDD8 NEFL NEIL1 NES NEWENTRY
NF1 NF2 NFAT5 NFATC2 NFATC4 NFE2L1 NFE2L2 NFIA NFKB1 NFKB2 NFKBIA NFYA NGF NGFG NGFR NHERF1 NHLRC1 NKIRAS1 NKRF NKX2-1 NKX2-3 NKX3-1 NKX6-1 NLGN3 NLGN4X
NLRP12 NLRP3 NMB NME1 NMRAL1 NNAT NOB1 NOD1 NOD2 NOL3 NOS1 NOS1AP NOS2 NOS3 NOSTRIN NOTCH1 NOTCH2 NOTCH3 NOTCH4 NOX1 NOX4 NPAS2 NPBWR1 NPC1 NPC1L1
NPC2 NPM1 NPPA NPPB NPR1 NPR2 NPSR1 NPTXR NPY NQO2 NR0B2 NR1H2 NR1H3 NR1H4 NR1I3 NR2E3 NR3C1 NR3C2 NR4A1 NR4A2 NR5A1 NRAS NRCAM NRG1 NRGN
NRIP1 NRP1 NRP2 NRXN1 NSD2 NSF NT5C2 NT5C3A NTF3 NTN4 NTRK1 NTRK2 NUCB2 NUCLEOLIN NUDCD1 NUPR1 OAS1 OBSCN OCIAD1 OCIAD2 OCLN ODC1 OGA OGG1 OLR1
OPCML OPRM1 OPTN OR51E2 ORC2 ORM1 ORM2 OSCAR OXCT1 OXER1 OXT OXTR P2RX1 P2RX7 P2RY12 PA2G4 PAK1 PAK3 PALB2 PANX1 PAPPA PARK7 PARP1 PARP2 PARVB
PAWR PAX2 PAX3 PAX5 PAX6 PAX7 PAX8 PBX1 PBX2 PCA3 PCBP1 PCDH15 PCGF6 PCK1 PCNA PCSK9 PDCD1 PDCD1LG2 PDCD4 PDE4B PDE5A PDGFA PDGFB PDGFRA PDGFRB
PDHA1 PDIA3 PDIA6 PDK2 PDPN PDX1 PDXP PEA15 PEBP1 PECAM1 PEG10 PENK PEPD PER1 PER2 PER3 PEX5L PF4 PFKFB3 PFN1 PGA3 PGC PGF PGGT1B PGK1
PGR PGRMC1 PGRMC2 PHC2 PHEX PHF10 PHF21A PHF8 PHGDH PHLPP1 PIAS1 PIAS2 PIAS3 PICALM PID1 PIGA PIK3C3 PIK3CA PIK3CD PIK3R1 PIN1 PINK1 PITPNB PIWIL1 PIWIL2
PJA1 PKD2 PKM PLA2G4A PLA2G7 PLA2R1 PLAT PLAU PLAUR PLCB1 PLCB2 PLCE1 PLCG1 PLCZ1 PLD1 PLD2 PLG PLIN1 PLIN2 PLK1 PLN PLP1 PLTP PLXDC1 PMAIP1
PMCH PML PMP22 PNKP PNN PNOC PNPLA3 PNPT1 POLG POLH POLR1B POLR1H POLR2A POMC PON1 POSTN POU1F1 POU3F2 POU3F3 POU5F1 PPARA PPARD PPARG PPARGC1A PPBP
PPM1D PPM1F PPP1R12A PPP1R14A PPP1R1B PPP1R3B PPP2CA PPP2R2A PPP3CC PPP3R1 PPY PRAME PRDM1 PRDX3 PRDX4 PRDX5 PRDX6 PRF1 PRG4 PRKAA1 PRKACA PRKACG PRKAG3 PRKCA PRKCB
PRKCD PRKCH PRKCSH PRKCZ PRKD1 PRKDC PRKN PRL PRLR PRMT3 PRMT5 PRNP PROC PROCR PROM1 PROS1 PROZ PRPF31 PRR5 PRRT2 PRSS8 PRX PSCA PSEN1 PSEN2
PSENEN PSIP1 PSMA2 PSMB2 PSMB8 PSMD10 PSMD14 PSMD3 PSMD4 PSMD7 PSMD9 PSME3 PTBP2 PTCH1 PTEN PTGDR PTGDR2 PTGDS PTGER1 PTGER2 PTGER4 PTGES PTGFR PTGIS PTGS1
PTGS2 PTH PTH1R PTHLH PTK2 PTK6 PTK7 PTMA PTPA PTPN1 PTPN11 PTPN13 PTPN22 PTPN3 PTPRA PTPRE PTPRK PTPRO PTPRQ PTRH2 PTS PTTG1 PTX3 PVALB PYGM
PYY QTMAN RAB11A RAB23 RAB25 RAB43 RAB6C RAC1 RACGAP1 RAD17 RAD50 RAD51 RAD51C RAF1 RALA RALY RAMP1 RAMP2 RAMP3 RAN RAP1B RAP1GAP RAP2A RAPGEF3 RARB
RARRES2 RASA1 RASSF1 RB1 RBBP9 RBL2 RBM42 RBMXL2 RBP4 RBPJ RCAN1 RCC1 RCHY1 RDX RECK REG1A REG4 REL RELA RELB RELN REN REST RET RETN
RFFL RGS18 RGS2 RGS5 RGS9BP RHEB RHEBP1 RHOA RHOB RHOBTB2 RHOC RHOV RIGI RIPK1 RLIM RMRP RN7SK RNASE1 RNASE2 RNASE3 RND3 RNF114 RNF19A RNF20 RNLS
RNU1-4 ROBO1 ROBO4 ROCK1 ROPN1 ROR1 RORA RORC RPA1 RPA2 RPE65 RPL11 RPL39L RPRM RPS2 RPS3 RPS6 RPS6KA6 RPS6KB1 RPSA RREB1 RRM1 RRM2 RSAD2 RSF1
RTN4 RTN4R RUNX1 RUNX2 RUNX3 RXFP1 RXRA S100A10 S100A11 S100A12 S100A4 S100A6 S100A7 S100A8 S100A9 S100B S100P S1PR1 S1PR5 SAA1 SAA2 SAMHD1 SASH1 SAT1 SATB1
SCARB1 SCART1 SCGB1A1 SCGB1D4 SCN10A SCN11A SCN9A SCNN1B SCNN1D SCUBE1 SCYL1 SDC1 SDC4 SDCBP2 SDF2 SDF4 SDHB SDHD SEC61A1 SEC62 SECTM1 SELE SELENBP1 SELENOP SELL
SELP SELPLG SEMA3A SEMA3B SEMA4D SENP1 SENP2 SEPHS1 SEPSECS SERBP1 SERPINA1 SERPINA10 SERPINA12 SERPINA3 SERPINA6 SERPINB3 SERPINB4 SERPINB5 SERPINC1 SERPINE1 SERPINF1 SERPINF2 SERPING1 SERTAD1 SET
SETD7 SFN SFRP2 SFTPD SGCE SGK1 SGK3 SH2D2A SHBG SHC1 SHH SHMT1 SHOX2 SIAE SIAH1 SIAH2 SIGLEC14 SIGMAR1 SIM1 SIN3A SIRT1 SIRT3 SIRT6 SIRT7 SKI
SKIL SKP2 SLAMF1 SLC10A4 SLC15A1 SLC15A2 SLC16A1 SLC17A1 SLC18A1 SLC19A1 SLC19A3 SLC1A5 SLC20A1 SLC22A1 SLC22A12 SLC22A5 SLC22A6 SLC23A1 SLC23A2 SLC24A3 SLC25A1 SLC25A14 SLC26A4 SLC28A1 SLC29A1
SLC2A1 SLC2A2 SLC2A3 SLC2A4 SLC2A9 SLC31A1 SLC35D2 SLC38A2 SLC39A1 SLC39A10 SLC39A14 SLC39A2 SLC39A6 SLC39A8 SLC3A1 SLC40A1 SLC45A2 SLC45A3 SLC46A1 SLC47A1 SLC4A1 SLC5A5 SLC5A6 SLC67A1 SLC6A1
SLC6A3 SLC6A4 SLC6A6 SLC7A11 SLC9A3 SLCO1B1 SLCO1B3 SLCO2A1 SLCO2B1 SLIT2 SMAD1 SMAD3 SMAD4 SMAD6 SMAD7 SMARCA2 SMARCA4 SMARCAL1 SMC1A SMG1 SMN1 SMN2 SMO SMOX SMPD1
SMS SMTN SMURF2 SMYD2 SNAI1 SNAI2 SNAP23 SNAP25 SNCA SNCB SNCG SNRPN SNU13 SNX12 SNX17 SOAT1 SOCS1 SOCS2 SOCS3 SOD1 SOD2 SOD3 SORBS2 SORD SORL1
SOST SOX1 SOX10 SOX2 SOX9 SP1 SP100 SP3 SPAG8 SPAG9 SPARC SPART SPAST SPI1 SPINK1 SPINK2 SPINK5 SPINT2 SPOP SPP1 SPRED2 SPRY2 SPTA1 SQSTM1 SRC
SRD5A1 SREBF1 SREBF2 SRI SRPK1 SSTR2 SSTR3 SSTR5 ST3GAL2 ST6GALNAC2 STAR STARD7 STAT1 STAT3 STAT4 STAT5A STAT5B STAT6 STC1 STC2 STK11 STMN1 STOX1 STS STUB1
STX4 STX7 SULT2B1 SUMO1 SUPV3L1 SUZ12 SV2A SYK SYMPK SYN3 SYNCRIP SYP SYT1 SYT10 SYTL2 TAC1 TACR1 TACR3 TAL1 TARBP2 TARDBP TAS2R38 TBC1D4 TBP TBPL1
TBX1 TBX21 TBX4 TBXA2R TBXT TCEAL7 TCF7L2 TCL1A TDO2 TEAD1 TEK TEP1 TERC TERF1 TERF2 TERT TES TF TFAM TFAP2A TFAP4 TFF1 TFPI TFPI2 TFR2
TFRC TG TGFA TGFB1 TGFB1I1 TGFB2 TGFBI TGFBR1 TGFBR2 TGFBR3 TGM1 TGM2 TGM3 THBD THBS1 THEM4 THPO THRB THY1 TIA1 TIAM1 TIE1 TIMM17A TIMP1 TIMP2
TK1 TLR2 TLR3 TLR4 TLR6 TLR7 TLR8 TLR9 TMED10 TMED5 TMEFF2 TMEM18 TMEM8B TMPRSS6 TMSB4X TNC TNF TNFAIP3 TNFRSF10A TNFRSF10B TNFRSF10C TNFRSF10D TNFRSF11B TNFRSF13B TNFRSF18
TNFRSF1A TNFRSF1B TNFRSF4 TNFRSF6B TNFRSF8 TNFRSF9 TNFSF10 TNFSF11 TNFSF12 TNFSF13 TNFSF13B TNFSF15 TNFSF18 TNFSF4 TNK2 TNNC1 TNNI3 TNNT2 TNP1 TNS3 TNS4 TOP1 TOP2A TOPBP1 TP53
TP53BP1 TP63 TP73 TPH1 TPH2 TPI1 TPM1 TPMT TPO TPP1 TPPP TPSAB1 TPX2 TRA TRA2B TRAF1 TRAF2 TRAF3 TRAF6 TRAFD1 TREM1 TREML1 TRG TRIB1 TRIB3
TRIM21 TRIM31 TRIM32 TRPC1 TRPC5 TRPC6 TRPV1 TRPV4 TRRAP TSC1 TSC2 TSC22D3 TSG101 TSHR TSLP TTN TTR TUBA1A TUBB3 TUT4 TWIST1 TXK TXN TXNIP TYK2
TYMP TYMS TYR UBA1 UBD UBE2N UBE2Q2 UBE2S UBE2V2 UBE3A UBTF UCA1 UCN UCP1 UCP2 UCP3 UGCG UGT1A1 UGT1A9 UGT2B17 UGT2B7 UHRF1 UMOD UMPS UNG
UPP1 URI1 USF1 USH2A USP1 USP14 USP18 USP22 USP24 USP28 USP7 USP8 UTP11 UTS2 VAMP7 VASP VCAM1 VCL VCP VDAC1 VDR VEGFA VEGFC VEGFD VHL
VIM VIP VIPR2 VKORC1 VNN1 VNN3P VRK1 VRK2 VSIG1 VSNL1 VTCN1 VTN VWF WAS WASF1 WEE1 WFDC2 WIF1 WNK1 WNK3 WNK4 WNT1 WNT10A WNT11 WNT3A
WNT5A WNT9A WRN WSB1 WT1 WTAP WWOX WWP2 XAF1 XAGE1B XIAP XPA XPC XPO1 XRCC1 XRCC3 XRCC5 XRCC6 YAP1 YES1 YIPF5 YTHDC1 YWHAG YWHAQ YY1
ZAP70 ZBTB16 ZBTB7A ZEB2 ZFP36 ZFP57 ZFYVE16 ZHX2 ZIC1 ZIC2 ZMAT4 ZNF185 ZNF230 ZNF296 ZNF366 ZNF423
